# regulation of apoptotic process involved in outflow tract morphogenesis

Organism: Canis lupus familiaris
Source: Gene Ontology annotations
Aspect: biological process
Evidence codes: IEA electronic annotation

Any process that modulates the frequency, rate or extent of apoptotic process involved in outflow tract morphogenesis.

Genes annotated directly (1):
- TGFB2 (transforming growth factor beta 2): involved in, IEA

Identifier: GO:1902256
Parent terms: is a regulation of apoptotic process involved in development
Regulates: regulates apoptotic process involved in outflow tract morphogenesis
